# abnormal ear morphology

Organism: Mus musculus
Source: Mouse Genome Informatics, Mammalian Phenotype annotations of single-gene genotypes
Further genes annotated only to more specific terms: 491

any structural anomaly of any of the structures involved in the ear or vestibular system

Genes whose perturbation gives this phenotype (39):
- Baiap2l2 (BAI1-associated protein 2-like 2): Baiap2l2<em1Pgg>/Baiap2l2<em1Pgg> PMID:33151556
- Bmp5 (bone morphogenetic protein 5): Bmp5<se-4J>/Bmp5<se-4J>
- Casp3 (caspase 3): Casp3<tm1Flv>/Casp3<tm1Flv> PMID:11251216
- Cdh23 (cadherin related 23 (otocadherin)): Cdh23<v-Alb>/Cdh23<v-Alb> PMID:11138008; Cdh23<v-2J>/Cdh23<v-2J> PMID:11138008
- Cib2 (calcium and integrin binding family member 2): Cib2<tm1b(EUCOMM)Wtsi>/Cib2<tm1b(EUCOMM)Wtsi>
- Cib3 (calcium and integrin binding family member 3): Cib3<em1(IMPC)H>/Cib3<em1(IMPC)H>
- Col9a2 (collagen, type IX, alpha 2): Col9a2<tm1b(EUCOMM)Wtsi>/Col9a2<tm1b(EUCOMM)Wtsi>
- Elmod1 (ELMO/CED-12 domain containing 1): Elmod1<tm1b(EUCOMM)Hmgu>/Elmod1<tm1b(EUCOMM)Hmgu>
- Eps8l2 (EPS8-like 2): Eps8l2<tm1b(EUCOMM)Wtsi>/Eps8l2<tm1b(EUCOMM)Wtsi>
- Fbn2 (fibrillin 2): Fbn2<timon>/Fbn2<timon> PMID:29208648
- Fgf10 (fibroblast growth factor 10): Fgf10<tm1.1Sms>/Fgf10<tm1.1Sms> PMID:20171206; Fgf10<tm1Wss>/Fgf10<tm1.1Sms> PMID:20171206
- Fgf3 (fibroblast growth factor 3): Fgf3<tm1Mrc>/Fgf3<tm1.1Sms> PMID:20171206; Fgf3<tm1.1Sms>/Fgf3<tm1.1Sms> PMID:20171206
- Grxcr1 (glutaredoxin, cysteine rich 1): Grxcr1<em1(IMPC)J>/Grxcr1<em1(IMPC)J>
- Gy (gyro deletion region): Gy/Y PMID:3460077
- Hoxa2 (homeobox A2): Hoxa2<tm1.2Fmr>/Hoxa2<tm1.2Fmr> PMID:11857791; Hoxa2<tm2Fmr>/Hoxa2<tm2Fmr> PMID:11857792; Hoxa2<tm2.1Fmr>/Hoxa2<tm2.1Fmr> PMID:11857792
- Ikzf2 (IKAROS family zinc finger 2): Ikzf2<em2(IMPC)H>/Ikzf2<em2(IMPC)H>
- Il2rb (interleukin 2 receptor, beta chain): Il2rb<tm1b(EUCOMM)Hmgu>/Il2rb<tm1b(EUCOMM)Hmgu>
- kavh: kavh/kavh PMID:25834070
- Kcnj11 (potassium inwardly rectifying channel, subfamily J, member 11): Kcnj11<tm1b(EUCOMM)Wtsi>/Kcnj11<tm1b(EUCOMM)Wtsi>
- Kcnma1 (potassium large conductance calcium-activated channel, subfamily M, alpha member 1): Kcnma1<em1(IMPC)H>/Kcnma1<em1(IMPC)H>
- Klhdc7b (kelch domain containing 7B): Klhdc7b<em1(IMPC)H>/Klhdc7b<em1(IMPC)H>
- Lmna (lamin A): Lmna<Dhe>/Lmna<+> PMID:22819531
- Marveld2 (MARVEL (membrane-associating) domain containing 2): Marveld2<tm1b(EUCOMM)Wtsi>/Marveld2<tm1b(EUCOMM)Wtsi>
- Mgrn1 (mahogunin, ring finger 1): Mgrn1<em1(IMPC)Tcp>/Mgrn1<em1(IMPC)Tcp>
- Mks1 (MKS transition zone complex subunit 1): Mks1<tm1a(EUCOMM)Wtsi>/Mks1<tm1a(EUCOMM)Wtsi> PMID:23454480
- Mpzl2 (myelin protein zero-like 2): Mpzl2<tm1b(EUCOMM)Hmgu>/Mpzl2<tm1b(EUCOMM)Hmgu>
- Mut1293: Mut1293/Mut1293<+>
- Nptn (neuroplastin): Nptn<tm1b(EUCOMM)Hmgu>/Nptn<tm1b(EUCOMM)Hmgu>
- Prkra (protein kinase, interferon inducible double stranded RNA dependent activator): Prkra<em1(IMPC)H>/Prkra<em1(IMPC)H>
- Shh (sonic hedgehog signaling molecule): Shh<Dsh>/Shh<Dsh> PMID:8270769
- Sig (sightless): Sig/Sig
- Slc12a2 (solute carrier family 12, member 2): Slc12a2<sy-ns>/Slc12a2<sy-ns> PMID:10401008
- Slc25a1 (solute carrier family 25 (mitochondrial carrier, citrate transporter), member 1): Slc25a1<tm1b(EUCOMM)Wtsi>/Slc25a1<tm1b(EUCOMM)Wtsi>
- sy (shaker-with-syndactylism deletion region): sy/sy PMID:14061956
- Tbx1 (T-box 1): Tbx1<tm1Bld>/Tbx1<tm1Bld> PMID:23971992
- Tmc1 (transmembrane channel-like gene family 1): Tmc1<dn>/Tmc1<dn> PMID:1728569; Tmc1<dn>/Tmc1<dn> PMID:7719036
- Tub (TUB bipartite transcription factor): Tub<tub>/Tub<tub> PMID:8606774
- Tyrp1 (tyrosinase-related protein 1): Tyrp1<B-lt>/Tyrp1<B-lt> PMID:8248019; Tyrp1<B-lt>/Tyrp1<+> PMID:8248019
- Zfp385c (zinc finger protein 385C): Zfp385c<em1(IMPC)J>/Zfp385c<em1(IMPC)J>

Identifier: MP:0002102
Synonyms: auditory/ vestibular system abnormalities; auditory/ vestibular system defects
Parent terms: is a hearing/vestibular/ear phenotype
Child terms with annotated genes: abnormal inner ear morphology (327); abnormal middle ear morphology (96); abnormal outer ear morphology (150); abnormal ear development (68); ear telangiectasia (1); abnormal auditory bulla morphology (7)
